Organism: Homo sapiens
Source: Human Phenotype Ontology gene annotations

Genes with this phenotype in their diseases (1):
- IRF1 (interferon regulatory factor 1): immunodeficiency 117 (OMIM:620668, 2/2)

Phenotype: Decreased central memory CD8+ T cell proportion
A reduced proportion of CD8-positive central memory T cells compared to the total number of T cells in the blood. These cells have the phenotype CCR7-negative, CD127-positive, CD45RA-negative, CD45RO-positive, and CD25-negative.
Identifier: HP:0410389
Synonyms: Decreased proportion of central memory CD8-positive T cells
Parent terms: is a Abnormal central memory CD8+ T cell proportion; is a Decreased memory CD8+ T cell proportion
